Organism: Homo sapiens
Source: KEA3, Cheng.KSIN library
Content: kinase-substrate interactions compiled by Cheng and colleagues

Substrates (5):
- SMAD3 (SMAD family member 3)
- NEUROD1 (neuronal differentiation 1)
- ASAP3 (ArfGAP with SH3 domain, ankyrin repeat and PH domain 3)
- DAZAP1 (DAZ associated protein 1)
- PHB2 (prohibitin 2)

Kinase: CAMK1D (calcium/calmodulin dependent protein kinase ID)
